GOMF_PHOSPHATIDYLSERINE_LYSOPHOSPHOLIPASE_A1_ACTIVITY
Homo sapiens, MSigDB 2026.2.Hs, GO molecular function

phosphatidylserine lysophospholipase A1 activity

Exact source: GO:0120560

Members (6):
ABHD12, ABHD12B, LIPC, LYPLA2, PLA1A, PNPLA7
